Organism: Homo sapiens
Source: Orphanet rare diseases and associated genes

Associated genes (1):
- MEIS2 (Meis homeobox 2): role in the phenotype, PMID:21504564 PMID:20425846 PMID:18561338

Disease: Cleft palate-congenital heart defect-intellectual disability syndrome due to 15q14 microdeletion
15q14 microdeletion syndrome is a recently described syndrome characterized by developmental delay, short stature and facial dysmorphism.
Identifier: ORPHA:261190
Parent terms: is a Partial deletion of the long arm of chromosome 15 syndrome; is a Cleft palate-congenital heart defect-intellectual disability syndrome
